# Hermanski-Pudlak Syndrome

Organism: Homo sapiens
Source: DisGeNET, curated associations
Class: Disease or Syndrome

Associated genes (10):
- HPS4 (HPS4 biogenesis of lysosomal organelles complex 3 subunit 2): score 0.67; CTD, GENOMICS_ENGLAND; 0 papers
- HPS3 (HPS3 biogenesis of lysosomal organelles complex 2 subunit 1): score 0.65; CTD, GENOMICS_ENGLAND; 0 papers
- BLOC1S3 (biogenesis of lysosomal organelles complex 1 subunit 3): score 0.62; CTD, GENOMICS_ENGLAND; 0 papers
- HPS5 (HPS5 biogenesis of lysosomal organelles complex 2 subunit 2): score 0.61; CTD, GENOMICS_ENGLAND; 0 papers
- BLOC1S6 (biogenesis of lysosomal organelles complex 1 subunit 6): score 0.61; CTD, GENOMICS_ENGLAND; 0 papers
- HPS6 (HPS6 biogenesis of lysosomal organelles complex 2 subunit 3): score 0.61; CTD, GENOMICS_ENGLAND; 0 papers
- DTNBP1 (dystrobrevin binding protein 1): score 0.61; CTD, GENOMICS_ENGLAND; 0 papers
- AP3D1 (adaptor related protein complex 3 subunit delta 1): score 0.53; CTD, GENOMICS_ENGLAND; 1 papers
- HPS1 (HPS1 biogenesis of lysosomal organelles complex 3 subunit 1): score 0.50; GENOMICS_ENGLAND; 1 papers
- AP3B1 (adaptor related protein complex 3 subunit beta 1): score 0.50; GENOMICS_ENGLAND; 1 papers

UMLS: C0079504
